JUND T47D HG19
Homo sapiens, ChEA3, ENCODE ChIP-seq library

Content: genes bound by the factor in one ENCODE ChIP-seq experiment

Putative targets (108):
- MIR548AD (microRNA 548ad)
- ARHGEF6 (Rac/Cdc42 guanine nucleotide exchange factor 6)
- PLCE1 (phospholipase C epsilon 1)
- KRTAP3-2 (keratin associated protein 3-2)
- DSCAM-AS1 (DSCAM antisense RNA 1)
- TMEM205 (transmembrane protein 205)
- JUN (Jun proto-oncogene, AP-1 transcription factor subunit)
- PLS1 (plastin 1)
- AGR2 (anterior gradient 2, protein disulphide isomerase family member)
- ANKRD22 (ankyrin repeat domain 22)
- SPINT1 (serine peptidase inhibitor, Kunitz type 1)
- KLC1 (kinesin light chain 1)
- STAT3 (signal transducer and activator of transcription 3)
- SLC5A6 (solute carrier family 5 member 6)
- CLU (clusterin)
- S100A2 (S100 calcium binding protein A2)
- MIR21 (microRNA 21)
- AMOTL2 (angiomotin like 2)
- MIR4530 (microRNA 4530)
- ZDHHC16 (zDHHC palmitoyltransferase 16)
- ROCK1P1 (Rho associated coiled-coil containing protein kinase 1 pseudogene 1)
- KRT8 (keratin 8)
- E2F6 (E2F transcription factor 6)
- KRTAP3-1 (keratin associated protein 3-1)
- MIR663B (microRNA 663b)
- FREM2 (FRAS1 related extracellular matrix 2)
- FAM53C (family with sequence similarity 53 member C)
- CAP2 (cyclase associated actin cytoskeleton regulatory protein 2)
- NAALADL2 (N-acetylated alpha-linked acidic dipeptidase like 2)
- MS4A7 (membrane spanning 4-domains A7)
- NFAT5 (nuclear factor of activated T cells 5)
- HEXIM1 (HEXIM P-TEFb complex subunit 1)
- MALAT1 (metastasis associated lung adenocarcinoma transcript 1)
- MPP7 (MAGUK p55 scaffold protein 7)
- MIR4756 (microRNA 4756)
- HOXC10 (homeobox C10)
- GLYATL1 (glycine-N-acyltransferase like 1)
- RNU11 (RNA, U11 small nuclear)
- DNAJC5B (DnaJ heat shock protein family (Hsp40) member C5 beta)
- CCDC159 (coiled-coil domain containing 159)
- ZNF24 (zinc finger protein 24)
- ARID1A (AT-rich interaction domain 1A)
- MED13L (mediator complex subunit 13L)
- RANGAP1 (Ran GTPase activating protein 1)
- PPP1R13L (protein phosphatase 1 regulatory subunit 13 like)
- IER3 (immediate early response 3)
- INO80C (INO80 complex subunit C)
- HCFC1R1 (host cell factor C1 regulator 1)
- RFESD (Rieske Fe-S domain containing)
- LMCD1 (LIM and cysteine rich domains 1)
- NEK6 (NIMA related kinase 6)
- UNC13D (unc-13 homolog D)
- ETFA (electron transfer flavoprotein subunit alpha)
- ZBTB7B (zinc finger and BTB domain containing 7B)
- HES1 (hes family bHLH transcription factor 1)
- MIR3648-1 (microRNA 3648-1)
- SRI (sorcin)
- EDN1 (endothelin 1)
- PPP2R5B (protein phosphatase 2 regulatory subunit B'beta)
- THOC6 (THO complex subunit 6)
- UBC (ubiquitin C)
- STX19 (syntaxin 19)
- KAT6A (lysine acetyltransferase 6A)
- MIR205 (microRNA 205)
- KRT15 (keratin 15)
- SGMS2 (sphingomyelin synthase 2)
- ANKRD13A (ankyrin repeat domain 13A)
- CUEDC1 (CUE domain containing 1)
- KMT5C (lysine methyltransferase 5C)
- PATJ (PATJ crumbs cell polarity complex component)
- SCAF1 (SR-related CTD associated factor 1)
- TBL1X (transducin beta like 1 X-linked)
- KRT18 (keratin 18)
- BTG3 (BTG anti-proliferation factor 3)
- SNORD104 (small nucleolar RNA, C/D box 104)
- SH2D3A (SH2 domain containing 3A)
- EHMT1 (euchromatic histone lysine methyltransferase 1)
- POLR1G (RNA polymerase I subunit G)
- RRAS (RAS related)
- ZNF341 (zinc finger protein 341)
- BCL3 (BCL3 transcription coactivator)
- FOSL2 (FOS like 2, AP-1 transcription factor subunit)
- SLFN12 (schlafen family member 12)
- SNORA50C (small nucleolar RNA, H/ACA box 50C)
- LINC00273 (long independently transcribed non-coding RNA 273)
- NR2F2 (nuclear receptor subfamily 2 group F member 2)
- WDR74 (WD repeat domain 74)
- MIR663A (microRNA 663a)
- SNORD127 (small nucleolar RNA, C/D box 127)
- TRIB1 (tribbles pseudokinase 1)
- EXOSC1 (exosome component 1)
- HDAC7 (histone deacetylase 7)
- KDSR (3-ketodihydrosphingosine reductase)
- DUSP14 (dual specificity phosphatase 14)
- MACC1 (MET transcriptional regulator MACC1)
- CENATAC (centrosomal AT-AC splicing factor)
- CAPS2 (calcyphosine 2)
- ABCA12 (ATP binding cassette subfamily A member 12)
- SMARCD2 (SWI/SNF related BAF chromatin remodeling complex subunit D2)
- GATA3 (GATA binding protein 3)
- MIR1538 (microRNA 1538)
- CTNNA1 (catenin alpha 1)
- MIR4505 (microRNA 4505)
- ID4 (inhibitor of DNA binding 4)
- RPN2 (ribophorin II)
- RBL2 (RB transcriptional corepressor like 2)
- TNFRSF12A (TNF receptor superfamily member 12A)
- DTNA (dystrobrevin alpha)
